paroxysmal nonkinesigenic dyskinesia 1
Danio rerio, Alliance of Genome Resources disease annotations

A dystonia that is characterized by attacks of dystonic or choreathetotic movements precipitated by stress, fatigue, coffee or alcohol intake or menstruation, and has material basis in autosomal dominant inheritance of heterozygous mutation in the PNKD metallo-beta-lactamase domain containing gene on chromosome 2q35.

Identifier: DOID:0090049
Synonyms: Dystonia 8; DYT8; familial paroxysmal choreoathetosis; Familial Paroxysmal Nonkinesigenic Dyskinesia; FPD1; Mount-Reback syndrome
Parent terms: is a autosomal dominant disease; is a choreatic disease; is a dystonia
Evidence codes: IEA electronic annotation

Associated genes (1):
- pnkd (PNKD metallo-beta-lactamase domain containing): implicated via orthology, IEA based on PNKD (Hsa), Pnkd (Mmu)
